resistance to chemicals: decreased (1,2:7,8-diepoxyoctane)
Saccharomyces cerevisiae S288C, Saccharomyces Genome Database phenotype annotations

Parent terms: is a resistance to chemicals: decreased

Genes whose perturbation gives this phenotype (1):
- COX11 (Cox11p): null, classical genetics PMID:14963816
